Organism: Drosophila melanogaster
Source: FlyBase gene groups

Members (10):
- Catsup (Catecholamines up)
- foi (fear-of-intimacy)
- Zip102B (Zinc/iron regulated transporter-related protein 102B)
- Zip42C.1 (Zinc/iron regulated transporter-related protein 42C.1)
- Zip42C.2 (Zinc/iron regulated transporter-related protein 42C.2)
- Zip48C (Zinc/iron regulated transporter-related protein 48C)
- Zip71B (Zinc/iron regulated transporter-related protein 71B)
- Zip88E (Zinc/iron regulated transporter-related protein 88E)
- Zip89B (Zinc/iron regulated transporter-related protein 89B)
- Zip99C (Zinc/iron regulated transporter-related protein 99C)

Gene group: Slc39 family of zinc ion transporters (SLC39)
Identifier: FBgg0000679
Parent terms: subgroup of Transmembrane carrier proteins (SLC)
